Organism: Candida albicans SC5314
Source: Gene Ontology annotations
Aspect: cellular component
Evidence codes: IBA biological aspect of ancestor

Genes annotated directly: part of, IBA (4):
CAALFM_C306630WA, CAALFM_CR03340CA, CDC45, ORC3

Further genes annotated to more specific terms (4):
- PSF1
- PSF2
- PSF3
- SLD5

GO term: DNA replication preinitiation complex
A protein-DNA complex assembled at eukaryotic DNA replication origins immediately prior to the initiation of DNA replication. The preinitiation complex is formed by the assembly of additional proteins onto an existing prereplicative complex. In budding yeast, the additional proteins might include Cdc45p, Sld2p, Sld3p, Dpb11p, DNA polymerases, and others; in fission yeast the GINS complex is present.
Identifier: GO:0031261
Synonyms: pre-IC
Parent terms: is a protein-DNA complex; is a nuclear protein-containing complex; part of nucleoplasm
Child terms with annotated genes: GINS complex (4)
